# congenital disorder of glycosylation Icc

Organism: Xenopus tropicalis
Source: Alliance of Genome Resources disease annotations
Evidence codes: IEA electronic annotation

A congenital disorder of glycosylation type I characterized by developmental delay, impaired intellectual development, and mild facial dysmorphism associated with abnormal serum transferrin isoelectic focusing consistent with a type 1 pattern that has material basis in hemizygous mutation in the MAGT1 gene on chromosome Xq21.1.

Associated genes (1):
- magt1 (magnesium transporter 1): implicated via orthology, IEA based on MAGT1 (Hsa)

Identifier: DOID:0111839
Synonyms: CDG1CC; congenital disorder of glycosylation type 1cc; congenital disorder of glycosylation type Icc
Parent terms: is a congenital disorder of glycosylation type I; is a X-linked recessive disease
